cyanocobalamin reductase (cyanide-eliminating) (NADP+) activity
Dictyostelium discoideum, Gene Ontology annotations

Catalysis of the reaction: cob(I)alamin + hydrogen cyanide + NADP+ = cyanocob(III)alamin + H+ + NADPH.

Identifier: GO:0033787
Parent terms: is a oxidoreductase activity, acting on metal ions, NAD or NADP as acceptor
Aspect: molecular function
Evidence codes: IBA biological aspect of ancestor

Genes annotated directly (1):
- DDB_G0274205 (hypothetical protein): enables, IBA
